TG(22:1(13Z)/20:1(11Z)/24:1(15Z))
Homo sapiens, Harmonizome dataset HMDB Metabolites of Enzymes

Link: http://www.hmdb.ca/metabolites/HMDB51596
Set type: metabolite
Association: protein-metabolite associations by manual literature curation
Measurement: association by literature curation

Genes (34):
CPT1A, PNPLA4, CD36, P4HB, LIPF, MGLL, MTTP, APOA1, PNPLA3, CPT1B, APOA4, CEL, APOB, LIPG, PNLIPRP1, DGAT2, MOGAT1, APOC3, LIPA, PNLIPRP2, LPL, DGAT1, LIPC, PNLIP, MOGAT3,
APOE, CETP, MOGAT2, APOA5, CPT2, SLC27A1, CES1, LIPE, PLB1
